Organism: Drosophila melanogaster
Source: Gene Ontology annotations
Aspect: molecular function
Evidence codes: IBA biological aspect of ancestor; IEA electronic annotation; NAS non-traceable author statement

Genes annotated directly (2):
- Nmdmc: enables, IEA; IBA
- pug (pugilist): enables, NAS PMID:9832531; IEA; IBA

GO term: methylenetetrahydrofolate dehydrogenase (NADP+) activity
Catalysis of the reaction: (6R)-5,10-methylene-5,6,7,8-tetrahydrofolate + NADP+ = (6R)-5,10-methenyltetrahydrofolate + NADPH.
Identifier: GO:0004488
Parent terms: is a oxidoreductase activity, acting on the CH-NH group of donors, NAD or NADP as acceptor
